Organism: Xenopus laevis
Source: Gene Ontology annotations
Aspect: biological process
Evidence codes: ISS sequence or structural similarity

Genes annotated directly (1):
- aldh1l1.L (aldehyde dehydrogenase 1 family member L1 L homeolog): acts upstream of or within, ISS

Further genes annotated to more specific terms (11):
shpk.S, pgls.S, pgls.L, h6pd.L, g6pd.L, h6pd.S, rpe.S, rpia.L, taldo1.L, shpk.L, pgd.L

GO term: NADPH regeneration
A metabolic process that replenishes the cellular or compartmental pool of NADPH by transfer of reducing equivalents from a donor substrate to NADP+, independent of the route or compartment involved.
Identifier: GO:0006740
Synonyms: NADP (reduced) regeneration; NADPH replenishment; reduced NADP regeneration; reduced nicotinamide adenine dinucleotide phosphate regeneration
Parent terms: is a generation of precursor metabolites and energy; is a NADP+ metabolic process
Child terms with annotated genes: pentose-phosphate shunt (11); pentose-phosphate shunt, oxidative branch (2)
